taurine transmembrane transport
Gallus gallus, Gene Ontology annotations

The directed movement of taurine into, out of or within a cell, or between cells, by means of some agent such as a transporter or pore.

Identifier: GO:0015734
Parent terms: is a alkanesulfonate transmembrane transport; is a nitrogen compound transport
Aspect: biological process
Evidence codes: IBA biological aspect of ancestor; IEA electronic annotation

Genes annotated directly (4):
- SLC6A13 (solute carrier family 6 member 13): involved in, IEA
- SLC6A11 (solute carrier family 6 member 11): involved in, IEA
- SLC6A6 (solute carrier family 6 member 6): involved in, IBA; IEA
- LRRC8D (leucine rich repeat containing 8 family member D): involved in, IEA
